Gene set: SRS related
Species: Homo sapiens
Database: Enrichr library Enrichr Users Contributed Lists 2020
Set type: gene lists contributed by users
Resource: https://maayanlab.cloud/Enrichr

Genes (701):
ABCG5 ACKR5 ACMSD ACOT12 ACR ACSBG2 ACTL6B ACTN3 ADGRG5 ADGRV1 ALDH1L1 ALPG ALPI ALPP AMHR2 AMOT APCDD1 APLNR ARG1 ARMC12 ARMCX2 ARRDC5 ASB12 ASCL3 ASGR1
ASGR2 ASIC4 ATP2B3 AURKC B3GALT2 BARX2 BATF BGLAP BOD1 BOD1L2 BPIFA1 BPIFB4 BRINP1 BSPRY BTG4 C4A C4B C4B_2 C8G CA14 CACNG3 CACNG5 CALB1 CALCA CALR3
CAPN11 CAV3 CBLC CBY3 CCDC116 CCDC160 CCDC170 CCDC185 CCDC188 CCDC27 CCIN CCL15 CCL17 CCL18 CCL23 CCL3 CCL3L1 CCL3L3 CCND2 CCR1 CCT8L1P CCT8L2 CD247 CD300C CD40LG
CD79B CDC20B CDC42EP5 CDC50B CDH5 CEACAM1 CEACAM3 CEACAM4 CEACAM5 CEACAM6 CEACAM7 CFAP100 CFAP43 CFAP77 CFAP99 CHRM1 CHRNA2 CHRNA6 CHRND CLDN14 CLDN7 CLEC12A CLEC18A CLEC18B CLEC18C
CLEC2L CLPS CLRN1 CMPK2 CNDP1 CNPY1 CNTN2 COL11A2 COL8A2 COL9A3 COLGALT2 CPA6 CPN1 CR1 CR1L CRABP1 CRHR1 CRIP3 CRYBB3 CSF2 CSF3 CSRP3 CT45A1 CT45A10 CT45A2
CT45A3 CT45A5 CT45A6 CT45A7 CT45A8 CT45A9 CTNNA2 CX3CL1 CX3CR1 CXCL11 CXCL14 CXCR4 CYP1A1 CYP26C1 CYP27A1 CYP2A13 CYP2A6 CYP2A7 CYP2C18 CYP2C19 CYP2C9 CYP2J2 CYP7A1 DACT1 DCST2
DDO DDX25 DEF6 DGAT2L6 DIO3 DLEC1 DLG2 DLX6 DMRT2 DNAJB8 DNAJC25 DNAJC25-GNG10 DNAJC5B DNALI1 DOK5 DPPA3 DRC12 DYNLRB2 ECEL1 EDNRB EFHC2 ELAVL3 ELF5 EMID1 EPHA1
EPHA6 EPHA8 ERAS EVX1 EVX2 EXTL1 FAM124B FAM131B FAM13C FAM170A FAM24A FAM24B FCRL6 FGF1 FGF14 FGF17 FGF18 FGF8 FILIP1L FITM1 FNDC9 FOXD4 FOXD4L1 FOXD4L3 FOXD4L4
FOXD4L5 FOXD4L6 FOXN4 FOXS1 FPGT-TNNI3K FPR1 FRMPD1 FXYD3 GABRG3 GAS1 GAS2 GAS2L2 GCGR GCM2 GDF10 GDPD2 GFRA2 GJB1 GJB6 GLIPR1L1 GMPR GNA14 GNA15 GNMT GPM6A
GPR151 GPR183 GRIFIN GRM1 GRM8 GSC2 GSTA1 GSTA2 GSTA3 GSTA5 GUCA2B GUCY2C GZMM HAO1 HAPLN4 HCLS1 HCRT HCRTR1 HDGFL1 HEATR4 HORMAD2 HOXD1 HP HPR HPX
HSD3B1 HSD3B2 HTR3A HYAL4 IFI27 IFI27L1 IFI27L2 IFNA1 IFNA10 IFNA13 IFNA14 IFNA16 IFNA17 IFNA2 IFNA21 IFNA4 IFNA5 IFNA6 IFNA7 IFNA8 IHH IL12RB2 IL13 IL17B IL2RB
IL33 IL36G INHA IRX6 ITGAD ITLN1 ITLN2 IZUMO1 JCHAIN JSRP1 KCNA2 KCNJ1 KCTD4 KCTD8 KIF4A KIF4B KIRREL2 KISS1 KLK8 KLKB1 KRT14 KRT2 KRT32 KRT33A KRT39
KRT40 KRT79 KRTAP1-1 KRTAP1-3 KRTAP1-4 KRTAP1-5 KRTAP5-10 KRTAP5-2 KRTAP5-5 KRTAP5-7 KRTAP9-2 KRTAP9-3 KRTAP9-4 KRTAP9-6 KRTAP9-7 KRTAP9-8 KRTAP9-9 LAPTM5 LCE1B LCE1C LCE1E LCN10 LDHC LEFTY1 LEKR1
LGALS12 LGALS9 LGALS9B LGALS9C LILRA1 LILRA2 LILRA3 LILRA4 LILRA6 LILRB1 LILRB2 LILRB5 LINC02210-CRHR1 LIPC LIPI LPAR5 LRRC17 LRRC31 LRRC32 LRRC43 LRRD1 LTB LY6G6D LYL1 LYPD5
MAG MAGEA1 MAGEA10 MAGEA11 MAGEA12 MAGEA2 MAGEA2B MAGEA3 MAGEA4 MAGEA6 MAGEA8 MAGEA9 MAGEA9B MAGEB6 MAGEB6B MAGEC2 MAP3K19 MAPK10 MATK MCF2 MCF2L MDFI MEIG1 MESP2 MFSD2B
MIA MIP MMP11 MMP21 MOGAT1 MPEG1 MPPED1 MS4A15 MS4A8 MSR1 MT1X MT2A MTNR1B MTTP MUC17 MYADML2 MYL2 MYO1G MYO1H MYOZ1 NAT1 NAT2 NCF1 NCF1B NCF1C
NDNF NDST4 NGFR NKX6-1 NKX6-2 NLRP10 NLRP2 NLRP7 NME8 NOTO NPPC NPSR1 NPTX2 NR0B2 NUDT10 NUDT11 NUP210L NXF2 NXF2B OIT3 OMG OMP OR1E1 OR1E3 OR1F1
OR1F2P OR1L8 OR2A25 OR2A4 OR2A7 OR2AT4 OR2B6 OR4M1 OR4M2 OR4M2B OR52N2 OR5AK2 OR5AK3P OR5B2 OSM OTOP1 OVOL3 P2RX1 P2RY13 P2RY14 PABPN1L PACRG PCDH20 PCDHA6 PCDHA8
PCDHGC4 PCDHGC5 PCSK1 PDCD1LG2 PDE1B PF4 PF4V1 PGA3 PGA4 PGA5 PHOX2A PI16 PIP5K1B PIRT PIWIL1 PLA1A PLPP7 PLPPR1 POU1F1 POU3F4 PPP1R17 PPP1R27 PRCD PRPH2 PSG1
PSG3 PSG4 PSG6 PSG7 PSG8 PSG9 PSORS1C2 PTCHD1 PTH2R PTX4 PURG PYGM RAB17 RAB25 RAB44 RAB9B RANBP2 RAPSN RASAL1 RASGRP2 RASL10A RBM14 RBM14-RBM4 RBMY1A1 RBMY1B
RBMY1C RBMY1D RBMY1E RBMY1F RBMY1J RBPJL RCSD1 RDH12 RENBP RFLNA RFPL1 RFPL2 RFPL3 RFPL4A RFPL4AL1 RFTN2 RGMA RGS22 RGS7 RIMBP3 RIMBP3B RIMBP3C RNASE1 RNASE2 RNASE3
RNF112 RNF152 RNF183 RPL10L RRH RTBDN RXFP4 SAA1 SAA2 SAMD3 SARDH SCGB1A1 SCGN SCRG1 SCRT1 SCRT2 SEMA6A SERP2 SERPINA5 SERPINE3 SFTA2 SH2D7 SKOR1 SLAMF9 SLC22A7
SLC25A2 SLC25A47 SLC26A9 SLC28A1 SLC30A10 SLC34A1 SLC35F4 SLC35G3 SLC35G4 SLC35G5 SLC35G6 SLC39A2 SLC5A1 SLC5A4 SLC6A12 SLN SMCO1 SMCO3 SMIM1 SMTNL2 SOST SOWAHD SOX10 SP140 SP140L
SPACA4 SPATA1 SPATA16 SPATA31F1 SPATA31F2P SPATA45 SPATA9 SPEM1 SPIC SPINK2 SPMIP10 SPOCK3 SRD5A2 SSUH2 SSX1 SSX2 SSX2B SSX3 SSX4 SSX4B SSX5 SSX6P SSX7 SSX8P SSX9P
ST8SIA3 ST8SIA5 STRC STRCP1 SVOPL SYCE3 SYCN SYT5 TAC3 TAC4 TACSTD2 TAS2R13 TAS2R19 TAS2R20 TAS2R30 TAS2R31 TAS2R33 TAS2R36 TAS2R43 TAS2R45 TAS2R46 TAS2R50 TBC1D10C TBX10 TCAP
TCP10L TEKT3 TERB1 TEX13B TGM4 THBS4 THPO TINAG TLR4 TLX1 TM6SF2 TMC2 TMEM125 TMEM150B TMEM176B TMEM255B TMEM26 TMEM278 TMEM82 TMIE TMPRSS15 TMPRSS5 TNFSF11 TNNI3K TNNT2
TPO TREH TREM2 TRIM34 TRIM40 TRIM43 TRIM43B TRIM49 TRIM49B TRIM49C TRIM49D1 TRIM49D2 TRIM50 TRIM51 TRIM51G TRIM64 TRIM64B TRIM64C TRIM77 TSTD1 TTC34 TTC36 TTLL2 TTYH1 TUBA3C
TUBA3D TULP1 TYROBP UBASH3A UBE2QL1 UCN3 UGT1A3 UGT1A4 UGT1A5 UGT2A1 UPP2 UTF1 VSNL1 WDR86 WFDC1 WFDC3 WNT6 WNT7A YIPF7 ZAR1 ZFP69 ZMYND12 ZNF474 ZNF880 ZNRF4
ZSCAN10
